# paracrine signaling

Organism: Macaca mulatta
Source: Gene Ontology annotations
Aspect: biological process
Evidence codes: IBA biological aspect of ancestor; IEA electronic annotation

The transfer of information from one cell to another, where the signal travels from the signal-producing cell to the receiving cell by passive diffusion or bulk flow in intercellular fluid. The signaling cell and the receiving cell are usually in the vicinity of each other.

Genes annotated directly (2):
- CGAS (cyclic GMP-AMP synthase): involved in, IEA; IBA
- CD34 (CD34 molecule): involved in, IEA

Identifier: GO:0038001
Synonyms: paracrine signalling
Parent terms: is a cell-cell signaling
